# Noninfiltrating Intraductal Carcinoma

Organism: Homo sapiens
Source: Harmonizome dataset DisGeNET Gene-Disease Associations
Set type: disease
Association: gene-disease associations curated from genetic association studies
Measurement: genetic association by data aggregation from genome-wide association and other genetic association studies

Genes (450):
COPS5, LDHB, CREBBP, GAS6, HGF, UVRAG, HDLBP, CD19, CD276, TMPRSS13, AKT1, TWIST1, ADH1C, DAPK3, NHERF1, SEC14L2, PIK3CD, ENPP3, DNAJB4, FHIT, SIAH2, SMUG1, H3-3A, PTP4A3, TXNIP,
FPR2, IGFBP7, RB1, ADH5, CST6, RASSF1, FST, TLK1, COL10A1, HSD17B7, OPN1LW, ACVR1C, MUC2, COL1A1, ALDH5A1, SMR3B, MSH6, BRIP1, KRT20, BAG1, ARMH1, KRT81, RARB, PTGS2, MIB1,
USO1, CDKN1B, PDZK1IP1, KPNA2, TMEFF2, FGFR1, IGF2, GPT, C11orf65, CD44, VEGFA, MST1, WDR77, LBR, SEMA7A, PECAM1, SREBF1, EPCAM, DIRAS3, TIMP2, SLC2A1, CDK16, LGALS1, IRF5, MAP3K14,
P4HA2, CXCL12, TUBA1B, KRT14, S100A8, CTSB, FASN, KRT18, SOX2, SFN, IFI44, MAPK3, LMNA, GALNT6, CIB1, PBK, FOXC1, PELP1, MIP, P2RX5, GDE1, MSMB, NCOR1, GJB2, LMLN,
PRLH, MET, CSTA, PAX5, SMAD4, FLNB, TIAM1, MUC4, NUDT2, VASH1, LOX, EBNA1BP2, CD86, SIRT6, BCL9, WNT1, GSTM2, PGR, MEMO1, GADL1, ADIPOR1, LPXN, MAPK1, SNCG, GATA5,
NXF1, ERBB3, POSTN, NRG1, CCN5, IRS1, UGCG, CDH1, DUSP6, APOBEC3B, S100A1, MMP9, IGFBP3, BRCA1, VIM, PAG1, COX8A, PAX6, PEG10, CDKN2A, ECI1, TBPL1, HSPB2, LEPR, POFUT1,
SFRP1, IL9, PDGFRA, NEFL, IDH1, CD34, ETV6, RBM39, SPARC, PARP1, KRT19, TMPRSS2, SULF1, SPAG11A, EIF4EBP1, MDM2, CPOX, NOTCH4, H3-3B, COX5A, SEC23B, EIF4E, NEU1, XPR1, THOC1,
MRC2, GSN, KLK3, PI3, HDAC6, TNC, OLFM4, STAT5B, S100A7, OTUD4, S100A6, VTCN1, CD82, SLIT2, FOXA1, MYLK, RAP1GAP, PALB2, SYK, GSTP1, KLK10, CLDN1, FGF3, SOX9, AMACR,
SPAM1, RPE65, CTNNB1, SAGE1, ATP6AP2, FHL2, KIT, CD163, PCBP4, CAV1, ADIPOQ, SLC12A9, SERPINE1, TFAP2A, DDR1, NEK2, HHEX, CCND1, CDKN1A, TGFBI, HSPA8, RBP1, TGFB1, KRT5, NOD2,
THBS1, FSCN1, PSMD10, MME, POTEF, PIK3CG, BCL2, FLT1, ADGRE2, SERPINB5, CTSV, ICAM1, HIF1A, MUC17, CSK, ESR2, CBX7, FOXO3, ANXA2, RUNX1, CD59, FBL, TIE1, ATM, CUL3,
AAMP, PRKD1, AZIN2, STS, LGALS3, PPP2R2B, PLG, PPARG, PSMD7, COL11A1, CHEK1, CCND2, NQO1, GTF2H2, NRIP1, CD33, ANXA8, VWF, MT-CO2, PLAC1, ISG20, TP63, NRP1, IRF1, PIK3CA,
BLTP2, NOTCH1, INHBA, KDM2A, SCGB1D2, CCDC112, TERT, LY75-CD302, ALDH1A1, CDH13, AGTR1, AR, SMARCE1, MMP2, AKR1C3, PGRMC1, PYCARD, TIPE3, TES, WWOX, ARHGEF2, ELF3, EGFR, PTEN, BNIP3L,
CA9, TET2, SULF2, MMP8, CXCR4, BMP2, MTA1, NCOA2, AURKA, ADH1B, ERBB2, JAG1, STAT5A, AP2B1, PMS2, DAP, IDH2, BCR, BRMS1, SIM2, GATA4, RASA1, TRPS1, SCGB3A1, SMARCA4,
SPAG11B, CXCL14, PTHLH, MUC3A, PPP1R2C, EIF2AK3, MUC3B, AVP, NEURL1, CILK1, DDR2, HEATR6, PDGFRB, CTLA4, TRIM62, FOXP1, INPP4B, FYB1, ERBB4, HSPB1, BCL6, SLN, RET, PIK3CB, ESR1,
HSPB3, CADM1, DBT, SPA17, S100B, CYC1, ERG, MMP1, NRDC, FOXP3, SNAI1, NCOR2, OSM, LPCAT1, PLAU, FLOT2, RUNX3, KRT17, SOX11, NOTCH2, SULT1E1, CLDN7, TP53, AGT, MYC,
DEPDC1, QPCT, IL2RA, SPATA18, SDC1, LANCL1, MKI67, CD274, MUC1, CLU, MS4A1, GRAP2, IL6, RPSA, NME1, HOXA5, PTGER2, NCOA3, TNFAIP3, ACTB, MMP13, FAT1, TRIM27, ADH4, STAT1,
CELSR1, TOP2A, MMP11, ZNF469, CDK15, GAB2, RAC1, BCS1L, COL5A2, PDCD4, PTCH1, S100A9, CYP19A1, RAP1A, SKP2, MRC1, GATA3, OPRD1, CDH11, PON1, S100A10, EREG, MYB, ITGA4, TBX3,
TFAP2B, BNIP3, UBR5, INTS2, CPD, PRKACG, CISH, LY75, CTCF, MAP2K4, NCOA4, TERF2, RABEPK, SIX1, NOTCH3, IGF1R, EZH2, BRCA2, HPGDS, KRT15, IRS2, DOK4, NR5A2, ADIPOR2, CKAP4

Link: https://www.disgenet.org/browser/0/1/0/C0007124
